Gene set: superficial stratum of AOB
Species: Mus musculus (genes given as human orthologs)
Database: Harmonizome dataset Allen Brain Atlas Adult Mouse Brain Tissue Gene Expression Profiles
Set type: tissue
Association: gene-tissue associations by differential expression of gene across tissues
Measurement: gene expression by in situ hybridization

High expression (1219):
HUS1, HPSE, STOX2, SCGN, NDNF, RPSA, RAD17, ZEB1, RBM44, ARF5, H2AC4, SEMA3A, SMC3, PCDHGA10, SYNGR4, SFI1, UBD, ZBTB12, HEATR5B, TNFAIP8, MYO1G, SOX9, TGM6, MORN4, CDK13,
GPATCH11, TAF15, TBX21, ABT1, ZNF287, YWHAE, PCDHA4, IL1RN, JAKMIP2, SLC12A9, PPP3CC, AMIGO1, NUP98, NRROS, RUSC1, SERINC5, SYNGAP1, TPH1, PLPPR5, KIF2A, ZNF512B, CCDC57, B4GALT2, ABR, PHRF1,
CNRIP1, NAA25, TOP2B, HNRNPH1, ANO6, CAMK1, SOX4, GRAMD2A, TNFRSF19, CACNB3, TAFA3, UMOD, TNRC6B, ADAMTS19, RRAGD, BMP10, IFT27, PRRC2C, ZNF469, TIAL1, FST, CNPPD1, PCDHB8, FAM171B, SYNPR,
CXADR, AFG2A, MAN2C1, CPNE6, CDHR1, EOMES, RAB8A, MALT1, SARNP, CPA6, PSRC1, EYA3, RNF216, RFC2, HMGN1, ACIN1, SOST, SPMIP8, NCAPG2, INTS10, RASA1, RASA3, UBA7, PSME4, DACT1,
TNFRSF8, RADIL, NFXL1, PCDHGA9, SMARCD1, GALNTL6, ZNF704, CIC, PLEKHA1, ZNF799, PTPRO, CIRSR, CAPN6, DCLK2, RASA2, RAB11FIP4, MED26, PCDHA10, SLC12A6, ANKRD42, RMP64, BTAF1, ZFP1, GNG4, SLC9A9,
IRF4, CLVS1, METTL2A, RAP2A, C11orf96, ANKRD6, CSDC2, IGFBP1, NFATC2, KDM6B, ZEB2, SMARCAD1, CEP170, DMAC1, HCN3, NRIP3, CNNM4, SOX12, NAV1, KCNH5, NMB, CTBP2, GCNT1, HS1BP3, NUP107,
PPM1J, ZMIZ2, TTPAL, SEC14L1, PIWIL2, CNN3, EVI5, ACTR5, HOXC8, PBX3, ARHGEF11, PALM3, CACNA1D, CARNMT1, GARIN5B, GPRC5B, IGSF3, GAREM1, CPNE4, MCL1, SIPA1L1, TMA7, PLEKHA5, FMN2, ZNF516,
APC, H2BC4, TRIM44, TSLIG3A, PTGR1, CTBS, FILIP1L, HMCN1, INSYN2A, BCLAF3, DNMT1, BUB1B, CDS1, DUSP9, ZBTB43, EML5, QKI, MEIS2, UBE2E3, LRRC55, WDR20, ITGAV, ZC3H7B, SIM2, KCNV1,
ZNF780B, ATAD2, QRFP, NPFFR2, GDPD4, BATF2, KCNB2, B9D2, SDC3, SIAH1, EHMT1, FGD1, ADRA1A, VPS37B, GMEB2, DSCAML1, ADAMTSL1, SMYD1, MED13, ARID1A, TTYH3, CIAO2A, PIK3CB, MAP3K1, TAS2R31,
TEX38, HTR7, TNFRSF10A, CDK12, ERAS, WIPI2, HDDC3, PCDHB5, CCDC6, KCNK5, TSHZ1, GP1BA, GRB2, PRMT2IP, TJP1, PEX26, CDIN1, OTOP2, ZNF827, DAZ2, SNAI3, TNF, ABL2, ASAP2, ZNF335,
UGT2A1, CD200R1L, CLCN3, PTPRK, ABHD13, GPSM1, CCDC88A, NPTX2, CACNG5, TEX35, C2CD5, PCBP3, RNF169, SMARCE1, ZKSCAN5, OTOP1, KIF26A, LGR6, CXorf66, LY6G6C, GRIA2, LYPLAL1, PROP1, BRCC3, AJAP1,
PPFIBP1, SCAP, SLFN12L, VSIG2, C5orf46, RBM12B, MAP3K10, EZH2, KIF2B, GRM8, REV1, FRZB, TBX19, KANK3, IPO13, TCF12, FAM135A, MMS19, ATP6V1G3, SP8, HEYL, RAD51C, CSNK1A1, CNTNAP3, LCOR,
FAM184A, NUP214, ANKRD23, MYOCD, FABP6, RGR, ITSN2, DOCK2, HEY2, TSLIG3B, LAS1L, LRFN3, PCDHA9, AKAP8L, ADCY8, CENPE, RAB8B, SASH1, COL23A1, ZNRF1, SALL1, CGAS, FASTKD3, CETN1, RBM20,
CALB2, DEUP1, CIMIP6, BPIFA2, INPP5J, TXNDC16, ATP11C, MAPKBP1, PITPNM3, GLI1, ZNF583, TLR2, CELF2, NCF4, TM2D2, IST1, IFFO1, LPCAT1, NTRK3, SEMA6C, PPP1R26, LRRC4C, INTS14, DHX32, SYMPK,
RUNX1T1, LEO1, C11orf52, SEC61B, BPTF, INHBA, PTN, ALX3, XKR5, GNAI1, KMT2C, RHPN2, ADAMTS7, KCTD12, TSTD2, SYF2, RAC2, MS4A13, LRCH4, STX1B, CDKN2A, POMT1, SCFD2, ALG10, EPC1,
HSF1, SYT10, SHISA7, MS4A2, URM1, ZDHHC24, TNKS2, INTS6, ZNF608, SLC43A3, CIB1, RTL1, TUSC2, MXD3, MXD4, PNN, STK40, YPEL4, JAK2, METAP1D, RNF212, BMPR1A, NFATC1, LMLN, LTBR,
TRIM6, DLGAP1, OPCML, PRCP, ART1, HAT1, CPSF4, PRP4K, GP6, GGA2, FAM20C, OSTM1, EPO, CLDN4, TAB1, CIMAP1C, CD22, TLNRD1, RBM15, MPP2, ZNF3, COQ10B, SLC25A53, PTPRN, SMARCA4,
GHDC, SRRM4, SLFN5, ARFGEF1, ZNF32, TADA3, FOS, PROKR2, CHST14, VIPR2, ENTPD8, HADH, SMG7, DNM1, PCDHGA11, GLYCTK, SPATA31G1, ACTL6A, UMPS, CAMSAP3, MGA, AZGP1, DPY19L1, TPR, PLEKHH2,
FGF12, GNRH1, DISP3, APOOL, SBF2, NPAS4, LLPH, FBXL14, SERPINB7, CRMP1, ZSCAN12, CDK2AP2, EPHA3, SH3TC1, PPIC, DTWD2, GAD1, ACSM4, ALX4, SCEL, ADAMTS5, ZNF775, KDM3A, GRIP2, FOXN4,
MGME1, OOSP2, GPR3, ORC4, POLR2C, SNTG2, CARD6, USF2, FAM124A, TCAF1, TNNC1, LIN7C, GTF2A1, NPHP1, COX7A1, GNGT1, CEMIP2, NTN4, CACNA1H, CCSAP, UBQLN3, FURIN, CD40LG, COL24A1, CEACAM19,
MOB3C, SH3BP4, PLCG1, DNM2, ARGLU1, TET1, SH3BGRL2, OIP5, LATS1, HDAC9, CEP295, PANX1, GLG1, RNF133, SLC16A8, CSNK2A1, SMIM7, CACNA1E, ZC3H4, DGKE, RIOX1, KAT6A, AKAP13, MACO1, PHF2,
BMP2K, PDLIM7, FASTKD2, OSR2, PSCA, TMCO6, PRPH, DCX, LAMA3, SPATA46, CD300LD, LRRC10B, RINT1, CNTROB, ARNT, DENND5B, CHD3, ZNF672, P3H2, H1-3, NR4A1, PMPCA, PPEF1, LHX9, CLCA2,
CASC3, PPP1R37, ZP1, ADGRG1, MAMDC2, DLGAP4, SLC25A19, MACROD2, ATXN3, ROBO2, BTG2, PLEKHA2, IGFBP5, GRB14, LACC1, HHEX, ABCA12, TYROBP, YIPF1, EPB41L2, MITF, PLEKHM3, CHRNA3, BBS5, GCDH,
USP6NL, ZBTB40, SERTAD4, EHHADH, IL1RAPL1, ZMAT5, AGBL5, SYVN1, DNAL4, SELP, GABRA5, MARCHF10, GADD45A, C4orf17, PAX6, MEIS3, ZMYM3, NR6A1, PCDHGB4, ARHGAP33, ZNF445, LMNB2, MAP6D1, ACR, PTGES,
RIPOR2, CDC42SE1, LOC100506944, SLC37A1, PAK6, SCAMP2, KCNU1, AHR, BLOC1S3, GATA1, ACKR2, RAPGEFL1, GARRE1, KCNF1, TSPOAP1, CD37, UFL1, SLCO5A1, LMCD1, MTOR, ISG20L2, LRP5, MAGEA11, UGGT2, RFX1,
RINL, KCTD2, NUP93, JUP, FCRLA, PIP4K2C, H2AC25, ZDHHC19, SLC26A5, EXTL1, USP51, BMP2, POLD3, ACVR2B, STXBP4, DMRTA1, OSBP, UBE2E2, DDX6, EID2B, CHIC2, NME7, RSPH6A, NEUROD2, SOX30,
ATP4B, TRDN, TSC2, OGA, PLEK, ZFP36L1, ACVR1, HACD2, EFCAB5, CNIH4, TOR2A, FBXL7, UBALD2, CDC42EP3, ADGRB1, INCENP, MEF2D, LRRC63, AIP, MYBPHL, PDLIM5, KY, SLC2A12, C1orf56, ITGA1,
CACNA2D1, SERPINA5, C1orf53, ADAM33, BCL11A, IL20RB, OPA3, TRAT1, NUP85, ALG8, UHRF2, STXBP3, SNW1, TMEM253, SFMBT1, DPP4, VAMP5, CD300C, CCDC12, HOXA5, ZNF205, RB1, PPP4R2, HECTD4, SP3,
OSER1, PROK2, DDX20, PHF6, NUMB, NOTCH2, IL36B, BRD2, GNAI3, DRC7, E2F7, RASA4, CYP8B1, DGLUCY, STX6, C3orf18, NANOG, HDAC5, TBC1D21, PUSL1, GRIN1, C11orf58, ABCD3, DLGAP2, ISLR,
TMEM181, CDCA8, LYPD5, TBX2, NEIL1, TMEM91, AQR, PKN2, MYF6, DNAH11, STARD8, MARK3, SELENBP1, DNMT3L, TAF7L, ASTE1, GID4, DCAKD, ZBTB44, SEBOX, PLIN1, RNF41, IFT140, PRMT6, UNK,
NET1, GPR50, LPAR6, SAG, IQCC, MRGPRG, ZNF266, GLDC, C1orf159, CDCA2, POLB, TMEM107, H2BC17, SLC22A25, BARD1, TP73, INSM1, PCDHA6, PACSIN2, ANKLE2, CLIC1, FNDC7, PIAS2, SIAH2, FLRT1,
TBCE, KIRREL3, NOL4L, ARFGAP1, APOLD1, TAFA2, SORCS3, WDFY1, ANKRD1, TNIP3, CARMIL1, KCNK4, KLHL7, DLX1, PI16, POU3F4, NBEAL2, TGIF2, SPATA16, SLX9, SHLD1, ARMCX2, PHF3, SLC22A16, SENP1,
SCUBE2, ARX, LGR5, CAPG, HOXB3, CERS4, LCA5, TNPO1, CD300A, SCUBE1, SP2, INO80, C8A, PCDHGA5, SCGB3A2, PTP4A1, DESI1, RTBDN, RPTOR, PLSCR4, HOXB9, SIRPB1, CLN6, CABP2, CASK,
CHST15, PHC2, ZDHHC18, IMP4, LRRC30, IL6, KLHL3, DMRTC2, RAB32, YBX1, RHOBTB3, ZNF202, PRR16, BPIFB6, SNX7, MCMDC2, PHIP, RNF24, BEND7, CAMK2B, A3GALT2, JPH2, CCDC17, ENDOV, LRP2,
FGF4, KRT75, ZBTB37, SSPN, RPS2, FERD3L, INPPL1, RAB44, RBM3, CES5A, FER1L5, SRSF2, PCDHGA4, KRTDAP, MED9, DRC5, SLC22A3, KCND1, ASIC1, LCN6, SLC30A10, UBAP2, PPP1R3C, UBE2D3, TRAPPC3L,
ORAI1, DHX9, SMIM8, CHST11, WIZ, LHFPL3, POLR3D, YES1, CHAC1, FREM2, LYSET, PRDM4, CYP20A1, ATP2B3, DLX2, RNF7, EVI2B, KCTD14, OR2V2, GOLGA7B, AIPL1, ZNF710, NOCT, SAFB2, CREB1,
PCDHGA8, SYT17, FFAR4, PCDHGA1, SNAPC2, NAALADL1, AIG1, MGMT, FAM219B, NFAT5, ZWILCH, SPRED3, DUS3L, TMEM231, BCL2L13, MED13L, CDKN1A, SOX6, APEX2, PRCC, GRIK3, ZC3H12A, RAB3B, VPS9D1, GDPD5,
CIRBP, PAX2, IKZF4, ARHGAP31, MRPL41, ATP12A, HMGCL, ERBB4, TOB2, TRMT1L, TCHP, TEPSIN, ATN1, FBXO4, STAT5B, TATDN1, C1QTNF4, ERICH1, FYB1, RLF, XRCC3, ZMYND10, DOCK5, XPO5, ZNF503,
DLG2, PGAP3, CTDSP1, RAP1B, DPPA2, PELP1, NECTIN1, HNRNPH3, ISOC1, FPR2, LHFPL6, ARG1, PTPRZ1, TOMM40L, CATSPER1, ZNF778, PAX1, POGK, ZNF276, MFGE8, NUBPL, WDR19, HOXA10, PATL1, HNRNPL,
SYBU, OR10V1, KCNK9, ITGA6, DSC1, ZNF780A, TKTL1, HFM1, CNTLN, ZNF664, BAMBI, AHDC1, MAZ, CHERP, OCLN, SELENOO, PIM1, WDR48, PDE4DIP, SHC1, PADI1, DVL3, LRCH2, SLC27A1, JDP2,
MAST3, DOT1L, SARM1, KRT36, PCLO, HOXB5, MNT, TIMM44, CAMSAP2, TCF23, CCNT2, CDCP1, KIAA0513, CEP89, ACAD10, TRARG1, CNOT11, INAVA, CALML5, PPM1E, ATXN7L2, PCGF3, PPFIA1, RHOBTB2, A4GNT,
ITGB8, C2orf81, STXBP6, PLCE1, MAB21L4, BARHL2, MYLK4, BYSL, GLOD4, TMEM71, MMD2, DUOXA2, BBS1, PRKG1, TMEM151A, CYP21A2, CACNA1C, ZDHHC17, AGBL2, C17orf75, MARS1, CHD5, RELN, CBLL1, CHD4,
GPR61, FBXO7, RPL7L1, CEP85, STK38L, SREBF1, TENT4B, GATC, ZFP36L2, UBE2K, DGKD, SULT1B1, ABCG1, IGLON5, OR10P1, EIF2AK4, TIPE1, TCFL5, KCND3, EGR2, ASB12, TCOF1, BTG1, NOL4, CBY1,
PLP2, PURG, RAB33A, EIF4A1, EIF3E, EEPD1, OR2T6, MSL2, TEX46, RAD23B, PFKP, FLVCR2, CACNG7, MSX2, ZFP37, ELFN1, SEMA3G, UBE2E1, CD14, STK11IP, PSORS1C2, SLC9A2, THSD7B, RNASEL, SNRNP40,
MAPKAPK3, PCDHA11, PLCB2, TMEM243, PPP2R3A, CYP1A2, DCLRE1C, RHOQ, ZNF292, IRF2BPL, MAN1A2, GPRIN1, KCTD13, EFNA4, GDF10, RBM10, CPSF1, ERVFRD-1, USP43, DLGAP3, DAPP1, CTCF, CACNG2, LARP7, C16orf46,
MBIP, PNISR, CCDC174, SPEM2, SLC12A1, H2AC15, HOMER2, CNTN6, NXPE4, METTL27, OR1L8, FOSB, NSD2, MAB21L3, SIK2, ANKAR, CCNA1, KCNK7, DUSP14, NR1I2, CR2, WASF1, DHX40, UBE2D1, BRPF3,
ANKRD34C, NPY, CDO1, AFF1, AMT, NWD1, LCAT, ADARB2, DTX3, POFUT3, CACNA2D4, NHERF1, ATP23, KDM5C, GRM2, CD164, CFAP69, ZC4H2, KIF11, ZNF800, PER1, KCNA4, LIN54, KCNJ3, LRRC7,
STKLD1, MBD4, DIO3, CRX, ELFN2, CASP3, AADACL4, SLC5A8, DUSP23, GSDMA, CXCR3, ATF1, TRPM5, EDNRB, ECD, AP3S1, TMEM39B, NPVF, PPP1R16B, TUBGCP2, CASP2, HTRA1, TBC1D22B, SLC22A1, CCDC73,
CHST4, CLCF1, SEC22A, SFTPA1, FAT3, HNRNPR, TMEM234, PICK1, RIPK2, PPIL4, KCNN3, RASL11B, PLAU, PPP1R15B, SAXO1, MAPK3, EGLN3, ACTL7A, ZNF518B

Low expression (389):
RGS14, PUM3, ZNF263, DBP, NFKBIE, STMN3, OR4D5, ERP44, SPINT1, TRIM42, CSTA, PPP1R3A, IRF9, MRPS35, HAX1, KIF15, MYO1C, FSTL1, VMO1, AAMDC, SDK1, KCNE2, HGSNAT, LOC100130301, GBP2,
DCTD, MROH9, MFSD6, SLC11A2, MED4, DNALI1, ABHD15, DPYSL4, ANKMY2, REC8, MPND, REEP5, HNF1B, SURF6, GAS1, PDLIM2, PRKCZ, CYP26B1, UNC45B, GNB2, MAFK, ATG4B, SPTA1, GPR137, SLC4A2,
GSS, NAT8, STX18, FOXB1, FOXL1, TAAR5, MLXIPL, ELMOD3, PNPLA2, RNF115, SLC43A1, KANK2, CTPS1, SPINK5, MIF, FGFR4, HINFP, NR3C1, TAT, GNPAT, SLC29A1, PLLP, E2F6, GOSR1, SMARCA2,
ATP5MC3, DSG2, CTSW, KLC2, ASPG, ACSM3, HSPB7, YWHAZ, MED31, IL33, PIR, RHOD, ASB6, OR7C2, ATP5IF1, MRAP2, SLC35B2, SEPTIN10, TMEM219, CCDC63, EPHB4, PAM16, CMTM4, TAAR9, HAUS8,
RPUSD4, PYCR3, POMC, ACKR4, FGL1, VPREB3, CACNA2D3, MSL1, ZFYVE19, ANKRD24, NDN, TRAF7, HMX3, STMN4, DNAI7, NUP43, OR52H1, CMBL, YWHAB, NIT2, CLCA1, SMC1B, EEF2, TMEM255B, PSMD4,
ADAMTS3, ZNF565, PDILT, ATP5PO, WNT1, ETS1, PDCL3, LMBR1L, RYK, ORC3, HPN, C6orf141, DIPK1A, AURKA, ARHGAP17, FMO5, NDUFS8, ANAPC4, TMEM50B, MCRIP2, SCNN1G, ELK1, ANXA9, GLB1L2, RBM6,
TRAF2, APMAP, HSD11B1, USH2A, ADAMTS2, PLG, ZNF593, C19orf47, NDUFV2, BLOC1S1, MGARP, RAB3IL1, SLC71A1, TAF13, SLC2A5, CRAT, HEMK2, MED27, PVALB, AK8, STC2, ACSM2A, SLCO4A1, CFAP298, ENTREP1,
FAU, NUTF2, MRPS31, CCN5, TIMM8B, FAM199X, EPHB2, PLAAT3, FBLN1, YIPF3, HCRTR1, CD1D, ATAD2B, MDK, ACSL1, EIF4A3, HOXD9, KCNMB3, AXIN1, NUDT21, PDK3, ENTPD6, ABHD14B, MAPK10, KCTD5,
TEKT5, SLC36A4, EVA1B, ETFA, GGN, UTP6, FCGBP, SRPRA, YWHAQ, GNAS, CREB3L1, RXRB, STRC, VWA1, GNG13, RAP2C, TRIM28, FZR1, EMCN, ACKR3, ACTR2, FNTA, RAMP3, TMEM186, PTPMT1,
CYP4F8, ID3, GPR108, KATNBL1, MMP27, ALKBH3, DUS1L, CARD9, TMEFF1, HAPLN4, ZNF384, MAPK9, HOXC11, MRPL35, IL33R, NR1D1, SNX12, ZNF346, IMPG1, LAT, ENDOD1, RABL2A, CIAO1, RHBDD1, RMC1,
IL4R, WASHC1, GOT1, PAFAH1B1, TSC22D4, FZD4, PADI6, PLIN5, HMOX2, RIPPLY3, OLFML2B, CA9, PCBD2, LETMD1, YWHAH, SLC16A14, RPP40, CHD2, EI24, RRP12, TSC22D1, UBE2V1, RPS7, CNR1, ENTPD3,
PICALM, ELMOD1, ASGR1, TNFRSF12A, IER3, BAX, NT5M, IFI44L, PRPF8, SLC35H1, STARD10, BET1L, LYNX1, IKZF1, CYP26A1, LRPPRC, PNPO, NKIRAS2, NTF3, HGD, RPL26, AADAC, MARK4, PGM2L1, FLYWCH2,
DNAJB12, NOP53, FAM149A, MKI67, CD300LF, TEKT4, FGF5, MICB, MSGN1, ONECUT1, KCNV2, CHRNB2, NDUFC2, HCAR1, NR1I3, HEPACAM, SLBP, PGPEP1L, MAGEE1, ADRA2C, DGKQ, CDC25A, PPM1G, RAP1GAP, LDLR,
CREB3L3, HECTD2, PHOSPHO2, VDR, DCTN2, CAAP1, R3HDML, TSLIG3C, PLSCR3, USP48, INSL5, BLMH, CARD19, SLA, COL15A1, VPS18, KCNMB2, OTX2, SYNGR3, TELO2, ADCY9, ST8SIA4, HOXA9, KCTD10, SSR1,
SST, TM2D3, LIPK, CCDC136, MORC3, MRPS18B, COX7A2L, FAM162A, MTRES1, ABCA3, IFNG, SFT2D2, RPS25, EVPL, DAP3, RPL13A, MKLN1, ZNRF4, HDAC8, CPT1C, ZNRD2, POLR2M, TEX30, PRORP, ATL3,
MYO5A, POGLUT1, FSHB, IRX1, ZNF521, PRPF3, TBC1D7, ST14, GTF2B, EIF4G3, RELA, MIB2, MRPL20, GTF3C2
